Transcription factor: ZBTB12 (zinc finger and BTB domain containing 12)
Species: Homo sapiens
Database: ChEA3 tissue library, pancreas
Content: genes co-expressed with the factor in samples of this tissue

Co-expressed genes (300):
PRRC2A GTF2H4 BAG6 TCF19 FOXM1 TPD52L2 TUBB CPNE1 RP11-989E6.13 RP11-1166P10.1 AHCY NRM CABLES2 BDNF AGPAT1 VARS1 MYBL2 PACSIN3 UBQLN4 MAPK12 IFNWP19 SPINDOC TAF4 KIFC1 PBX2
TRAP1 ASIC1 ZNF488 SMARCD2 LBR TEAD4 HMGA1 LIG1 KHSRP CCDC85C ATF6B E2F1 LBX2 CDT1 FANCG AJUBA TAP2 NCAPD2 ANKS6 CCNF LMNB2 HNRNPUL1 RALY ESPL1 DDX12P
INCENP HDGF ARHGAP23 E2F8 DNAAF5 SLC38A1 ERCC2 CANT1 CACNG6 XXBAC-BPG246D15.9 RP11-281P11.1 PPT2 MYOF ENTREP3 C13orf42 LASP1 DHCR7 MCM3 ZNF512B DCBLD2 SSRP1 RP11-667M19.9 PTBP1 SHMT2 TEDC2
SAE1 RCC2 TK1 TRIM25 MEAK7 AXL FANCE HRCT1 TACC3 FLII NACC1 CDK2 P2RY2 PLK1 PKMYT1 PAQR4 E2F7 TGM2 DHX16 YAP1 SMARCD1 NSD2 CENPO ATAD3A TP53
CLIC1 CPSF4 LRRC71 CNOT3 IRAK1 GPR39 GTSE1 NUP210 PSMD3 MTHFD1 ACSF2 TSSK5P TRIM28 MEN1 TIMELESS POLD1 LGALS9B LRRC61 IPO4 AMOTL2 TOX2 SNX5P1 MTA2 TROAP FADS1
ANO1 STS ZC3H18 AKT1S1 DDX39B TRIP6 HROB PRR11 CDC6 ADRB2 RP1-97D16.1 KDM1A CAD SLCO1B7 PRMT5 MCM5 BCAR3 C11orf68 KCTD5 EZH2 TOMM40 TCFL5 FASN TMEM221 OTX1
ATP5MF-PTCD1 SIX4 FZD2 PHF19 RP11-125O5.2 IL9RP3 CARM1 RFWD3 ARHGEF19 DLST PPP1CA PRKCSH GJD3 RTN4R TMEM185B RAD54L EHMT2 NCAPH KIF7 PKM RACGAP1 ARMC6 STK24P1 FOXK2 PPP2R5D
LPAR1 IFNWP2 SART1 SULF2 CALHM3 TMEM139 PPP1R14B LIMK1 PEDS1-UBE2V1 LARP4B CALB1 HNRNPUL2 RCOR1 LMNB1 PPP5C SLC1A5 LPCAT2 TOP2A HOXD12 KIF18B SKIC2 ZIC2 ACOT7 PLA2G3 MCM2
H2AX CDC25B RP11-73M18.2 MCM4 MRGBP NCAPG2 AMIGO2 GTF3C2 USP5 CLMB PHGDH SEPHS1 HNRNPAB NFE2L3 BORA PLCD3 UHRF1 SMPD4 DPP3 SIGMAR1 DUSP4 AC013268.3 DELE1 FANCI ITPRID2
KIF24 CDCA5 OR8R1P TTLL12 CNN2 ZFP64 FJX1 MORC2 CIT IRS1 MOGS CCDC102A RP11-565P22.6 MCM7 NEMP2 TNFSF9 CDCA7L MRM1 PATZ1 TTI1 RTL10 MCIDAS DONSON PTMS SPATA25
MCM10 CDCA4 LY6K KIF22 KISS1 KAZALD1 CHAF1A SLC16A13 CTD-2318O12.1 FEN1 TCOF1 AKT1 RPS6KA4 NAT10 IPO9 TESMIN TICRR KIF20A MARVELD1 MED22 RP11-22B23.2 KRT8P14 RP11-551L14.7 AFAP1 GGN
POGLUT3 DIAPH3 OPRL1 GANAB CTC-281F24.5 DUXAP2 TCF3 SPAG5 ARMC7 RBM14 DUSP5P1 CSNK2B TAP1 SPIN4 RP11-22B23.1 ADISSP LTB4R2 CDC42EP2 SCGB3A2 SLCO1B1 NT5E PCSK9 AURKA MBOAT1 PPM1F
